Organism: Homo sapiens
Source: Enrichr library Rummagene signatures
Set type: gene sets mined from supplementary tables of open-access papers
Resource: https://rummagene.com/

Labelled up (27):
FASLG, ROCK1, CCL5, S1PR4, IFNG, CCL4, IL18RAP, CCND1, CCL20, CD8A, IL21R, FOXO1, FAS, CCL4L2, TNFSF13B, TNFSF8, CCR6, CCL1, LY96, TLR4, CCL4L1, FOXO3, TGFB1, MAP2K1, CD80,
CX3CR1, PIK3R1

Gene set: PMC8631335-Table 6.Xlsx-Picked Up genes-Symbol
Study: PMC8631335
